Set: Osteopetrosis
Species: Homo sapiens
Database: Harmonizome dataset ClinVar Gene-Phenotype Associations 2025
Description: An osteosclerosis that has_material_basis_in lack of bone resorption which results_in abnormally hard and brittle bones. (Human Disease Ontology, DOID_13533)
Link: http://www.omim.org/entry/256000
Set type: phenotype
Association: gene-phenotype associations by crowd-sourced curation
Measurement: genetic association by literature curation

Genes (8):
CA2 TCIRG1 SLC4A2 NDUFS8 PLEKHM1 TNFRSF11A CLCN7 OSTM1
